Mammary-vein Endothelial Cell
Homo sapiens, Enrichr library Tabula Sapiens

Set type: marker genes of a cell type
Resource: https://tabula-sapiens-portal.ds.czbiohub.org/

Genes (99):
ACKR1, ACTG1, B2M, CD63, CD74, EEF1A1, EEF1B2, EIF1, FAU, FTH1, FTL, GAPDH, HLA-A, HLA-B, HSP90AB1, IFITM3, IGFBP7, MT-ATP6, MT-CO1, MT-CO2, MT-CO3, MT-CYB, MT-ND2, MT-ND3, MT-ND4,
MT-ND5, MYL6, NACA, NFKBIA, PTMA, RACK1, RPL10A, RPL11, RPL12, RPL13A, RPL14, RPL15, RPL18, RPL18A, RPL19, RPL21, RPL26, RPL28, RPL29, RPL3, RPL30, RPL32, RPL34, RPL35, RPL35A,
RPL36, RPL37, RPL37A, RPL39, RPL41, RPL5, RPL6, RPL7, RPL7A, RPL8, RPL9, RPLP0, RPLP1, RPLP2, RPS11, RPS13, RPS14, RPS15, RPS15A, RPS16, RPS18, RPS19, RPS2, RPS21, RPS23,
RPS24, RPS27, RPS27A, RPS28, RPS3, RPS3A, RPS4X, RPS5, RPS6, RPS7, RPS8, RPS9, RPSA, S100A6, SERPINE1, SOD2, SPARCL1, TM4SF1, TMSB10, TMSB4X, TPT1, UBA52, VIM, YBX1
